Organism: Homo sapiens
Source: Enrichr library DisGeNET
Set type: genes associated with a disease
Resource: https://www.disgenet.org

Genes (205):
PEX1, IFT172, BTK, PWRN1, NALCN, KCNJ10, ALDH5A1, BRPF1, NDN, ARID1A, TBX1, MTFMT, WDR62, FTSJ1, VPS37A, EHMT1, SPTBN2, CCDC174, ZMYND11, DMD, PGK1, EFTUD2, RPS6KA3, SNORD116-1, SNRPN,
TSHR, MTPAP, VAC14, BRWD3, ASXL2, CEP63, WAC, RNF125, TH, CDK13, DAG1, SATB2, NIPBL, TBL1XR1, BBS1, PIGY, VLDLR, LEMD3, PRKAR1A, HMGA2, ADSL, PHF8, DHTKD1, AUTS2, KANSL1,
NSUN2, HSD17B10, PACS1, FRA16E, PRMT7, ATAD3A, MCTP2, CNTNAP2, GALE, RAI1, DPYD, DPYS, MECP2, CSNK2A1, HUWE1, FOXP1, SLC17A5, TRIO, LTBP4, IGF1R, ERCC2, ASPA, L1CAM, CRADD, ERF,
SFXN4, GNB5, MAGEL2, ATP6V1A, EIF2S3, DEAF1, MEIS2, TWIST2, MYT1L, BMPR1B, AUH, CHKB, PRKRA, GRIN2A, CFAP418, MKKS, SOX5, PYCR1, SNORD115-1, SPR, SLC2A1, TBX4, FKTN, NSDHL, FLII,
SIN3A, PMPCA, DOCK8, TNIK, PPM1D, PWAR1, SDCCAG8, ADK, FGFR1, MKRN3, PIGG, ACADS, SOBP, SF3B4, CREBBP, OPHN1, FLNA, MBD5, SETBP1, TUBB, HNMT, DYRK1A, SIM1, HNRNPU, CP,
USP9X, DNAJC12, CWC27, NFIX, PIK3R1, AP4B1, NF1, DLG3, ACOX2, MAPRE2, C19orf12, AGA, PAK3, MEF2C, ASPM, PLA2G6, BCL11A, PDE4D, CBL, ATP6AP2, KAT6B, PLP1, BSCL2, ERMARD, ATP6V1E1,
EBF3, CAMTA1, PRKD1, EZH2, SETD5, ATP6V0A2, GATM, THRB, XRCC4, COA8, LAMA1, GORAB, TTI2, PIGO, GAMT, MFSD8, SLC6A8, ARX, SPARC, AASS, TINF2, EP300, INPP5E, HERC2, TECR,
NLGN4X, KCNA2, WDR81, IQSEC2, TPP1, AIFM1, COG6, TPRN, KDM5C, FOXP2, KIDINS220, ALDH7A1, LRPPRC, COL11A2, PPP1CB, SNHG14, CLN8, LAS1L, KMT2A, BBS4, SH2B1, SETD2, SHANK3, AFF2, COL2A1,
UBE3A, PTEN, NRXN1, NPAP1, MKRN3-AS1

Gene set: Language Delay
